Organism: Rattus norvegicus
Source: miEAA, GO Annotations indirect mature

microRNAs (4):
- rno-miR-132-3p
- rno-miR-145-5p
- rno-miR-212-3p
- rno-miR-7a-5p

microRNA set: oxidoreductase activity (GO:0016491)
